# FOXB2 (forkhead box B2)

Organism: Homo sapiens
Source: ChEA3 tissue library, fibroblast
Content: genes co-expressed with the factor in samples of this tissue

Co-expressed genes (300):
RP1-37N7.5, CTLA4, IGLV4-69, IGKV1D-43, RP4-560B9.5, RP11-498M14.1, RP11-1H8.6, OR52E1, ARL2BPP3, MTCO1P35, OR2L6P, INS, OR11H6, IMPDH1P4, OR2A4, XPO6P1, GCG, AC009263.2, GKN2, CROCC2, ATP5F1AP7, SLC34A3, AC002310.10, RP5-837J1.1, IGLC1,
ELOBP1, RP11-632C17__A.1, RPS10P3, REXO1L6P, DASS-23B5.1, FOLH1B, AC115617.2, CAPN8, NCOR1P1, SERTM1, RP11-120J4.1, RP11-298C3.2, ADAMTS20, SKOR2, RPL7P17, CH17-39B16.5, ACTG1P19, FOLH1, MUC5AC, RPL23AP46, IGHV3-33, AC127070.1, NSFP1, AC108039.1, CD300E,
RP11-777B9.5, DEF6, RP11-17M15.2, LRRC77P, AC129492.1, SCN4A, IGHM, CTD-2651B20.4, RP11-438J1.1, RPL29P11, AC090804.1, LRRC63, ACTBP9, RPL34P27, MTRNR2L5, SP8, EEF1B2P6, AL021546.6, MUC15, TIMCCP1, RP11-113A11.1, KIF1C, CYP11A1, SIAH1, SH3PXD2A,
RPSAP46, TRAK2, SCO2, RPSAP12, C10orf53, AC010677.5, RP4-791C19.1, ADAM5, RNY4P13, SLITRK3, TRIM6, C22orf46P, AKAP17A, EFCAB3, CTD-3138B18.4, RPL5P9, POU3F3, RP11-74C1.2, HCK, FCGBP, RPL4P5, RP11-1109M24.14, SRGAP2D, ZIC5, CRCP,
RP11-345J4.3, LRRC37A4P, RP11-529H20.3, CSTF2T, RPL7P32, CAMSAP1, RP11-618P17.4, AC005251.3, RP11-12M9.4, BMP8B, MC2R, LST1, GSG1L, BCL7A, XYLB, PTMAP8, EEF1B2P2, FGF11, CHRNA7, IGLC3, GABRB2, PROX1, AC009413.2, RP1-130L23.1, CCDC89,
TREML2, CD40LG, BCAT2, REPS2, CHRAC1, SLFN11, FRMPD4, MYO16, RP3-468K18.5, FGD1, GPSM3, TMEM186, RPS4XP21, GTF2IRD2B, CXXC4, C3orf18, RPL7P5, BUD13, TGFB3, IKZF5, NBPF20, MFAP3L, PLCL1, FTH1P16, ZSWIM9,
KCNA3, PHC2, JAZF1, ARHGAP31, THAP11, ZFHX3, GPD1L, ZNF324, FOXO4, MGAT4A, ZNF830, POLG, TMEM78, CEP70, LRRC45, SRRM4, ARSI, HOXC12, HSD17B1, ARRDC4, GABRA3, STUM, TNR, TAC4, CREB5,
CASKP1, PPP1R14BP3, TSPAN7, FAM53B, TEX101, PPP2R2C, RP11-423H2.1, HDAC11, AC005086.3, ARHGAP11B, AC010184.1, SNRPFP1, CHD3, GBP5, PKNOX2, RNF10, CDK11A, MAP4K2, BEGAIN, VAC14, ARHGEF18, ZDHHC8BP, PHACTR4, EGR3, WDR44,
XIRP1, SLC44A3-AS1, ZBTB10, SYN3, ZEB1, AC009060.2, RORA, ONECUT2, NCDN, RP5-867C24.1, RPL6P27, GUCY1A1, ACP3, SLAMF8, CTD-2313D3.1, GID4, OR5BE1P, SYNJ2BP-COX16, CMYA5, OR2I1, CCDC169, AC063976.7, CCR1, HSPA7, MMP13,
ARRB1, ZNF445, UTP25, EFS, SIX4, COL10A1, DUS3L, UBD, CH17-224D4.2, ASB9, JCHAIN, RSBN1L, AC006445.1, BARX1, MELTF, TBC1D9B, LZTS2, EEF1A1P33, CH17-224D4.1, DTX1, IGHVII-46-1, PPP1R3F, IGHV1-12, PLEKHA4, GS1-69O6.1,
ZDHHC3, C11orf96, AC245015.1, RPS14P7, NBPF14, LCN1P1, XXBAC-BPG181B23.6, RPL7P40, RP4-666O22.3, IQCE, OR5M10, IGLV1-62, TRIM13, RP11-432M8.7, RPS27AP14, TRBV6-9, RP11-51L5.4, C8orf58, RP11-147I3.1, RNPEPL1, BOD1P2, TBX4, GLCCI1, IGKV1D-42, EVA1B,
RP11-744J10.2, COX6CP17, LL22NC03-22A12.12, IGHVII-31-1, ILRUN, AC096553.5, IGHV5-51, C4A, SCLT1, RP11-215H18.5, CXCL9, ENPP7P13, RASD1, TMEM42, PRM2, USP35, IGKV1-13, LIG3, WDCP, TMEM80, ZBTB45, FOSL2, OR10U1P, DISP2, HLA-DRB4
